Organism: Homo sapiens
Source: Gene Ontology annotations
Aspect: biological process
Evidence codes: IBA biological aspect of ancestor; IDA direct assay; IEA electronic annotation; IGI genetic interaction; IMP mutant phenotype; ISS sequence or structural similarity; NAS non-traceable author statement; TAS traceable author statement

Genes annotated directly (17):
- ITGAM (integrin subunit alpha M): involved in, ISS (has input amyloid-beta complex; has input APP; occurs in microglial cell; has input amyloid-beta complex; has input APP); ISS (has input amyloid-beta complex; occurs in microglial cell; has input ComplexPortal:CPX-1134)
- ITGB2 (integrin subunit beta 2): involved in, ISS (has input amyloid-beta complex; has input APP; occurs in microglial cell; has input amyloid-beta complex; has input APP)
- MARCO (macrophage receptor with collagenous structure): involved in, ISS (occurs in astrocyte; occurs in brain); IEA
- CLU (clusterin): involved in, IDA PMID:27477018
- C5AR1 (complement C5a receptor 1): involved in, ISS (occurs in hippocampal formation; occurs in brain; occurs in cortex); IEA
- MME (membrane metalloendopeptidase): involved in, IDA PMID:12657655; IGI with UniProtKB:Q61391 (occurs in hippocampal formation) PMID:14749444; IDA (has input APP; occurs in extracellular region; occurs in neuron; has input APP; occurs in extracellular region) PMID:15100223; IDA (has input APP) PMID:19057576; 3 more
- IDE (insulin degrading enzyme): involved in, IMP PMID:10684867; IMP (occurs in endothelial cell of vascular tree; occurs in cerebral cortex endothelial cell) PMID:16511862; ISS (has start location cerebral cortex neuron; has target end location extracellular region; has target start location extracellular region); ISS (occurs in neocortex; occurs in extracellular region); 2 more
- TYROBP (transmembrane immune signaling adaptor TYROBP): involved in, IDA PMID:27477018
- IGF1R (insulin like growth factor 1 receptor): involved in, IMP (part of insulin receptor signaling pathway; has target end location extracellular region; has target start location extracellular region) PMID:19406747
- LDLR (low density lipoprotein receptor): involved in, ISS (has target start location interstitial fluid; has target start location extracellular region); IEA
- MSR1 (macrophage scavenger receptor 1): involved in, ISS (occurs in microglial cell; happens during neonate stage; part of scavenger receptor activity; has input amyloid-beta complex); ISS (has input amyloid-beta complex; occurs in microglial cell; has input ComplexPortal:CPX-1134); IBA; IEA
- LRP2 (LDL receptor related protein 2): involved in, ISS (has input APP; occurs in choroid plexus epithelial cell; has end location blood serum; has start location cerebrospinal fluid; has input APP)
- TREM2 (triggering receptor expressed on myeloid cells 2): involved in, IDA PMID:27477018; IEA
- C3 (complement C3): involved in, ISS (has input amyloid-beta complex; has input APP; occurs in microglial cell); ISS (has input amyloid-beta complex; occurs in microglial cell; has input ComplexPortal:CPX-1134); IEA
- SYK (spleen associated tyrosine kinase): involved in, IDA PMID:27477018
- INSR (insulin receptor): involved in, ISS (has target end location cerebral cortex neuron; has target start location extracellular region; has input ComplexPortal:CPX-1134; has target end location hippocampal neuron; has target start location extracellular region) PMID:19406747
- LRP1 (LDL receptor related protein 1): involved in, TAS PMID:19098903; NAS PMID:20199584

Complexes and other annotated entities (1):
- Integrin alphaM-beta2 complex: involved in, ISS (has input amyloid-beta complex; has input APP; occurs in microglial cell; has input amyloid-beta complex; has input APP); ISS (occurs in hippocampal formation; occurs in microglial cell)

Further genes annotated to more specific terms (9):
RAB11B, CD36, LRPAP1, RAB11A, PICALM, LRP4, RAB5A, CLTC, ABCA7

GO term: amyloid-beta clearance
The process in which amyloid-beta is removed from extracellular brain regions by mechanisms involving cell surface receptors.
Identifier: GO:0097242
Synonyms: beta-amyloid clearance
Parent terms: is a multicellular organismal process
Child terms with annotated genes: amyloid-beta clearance by transcytosis (7); amyloid-beta clearance by cellular catabolic process (8)
